ESCRT-0 complex
Caenorhabditis elegans, Gene Ontology annotations

A protein complex required for the recycling of Golgi proteins, formation of lumenal membranes and sorting of ubiquitinated proteins into those membranes. This complex includes Vps1p and Hse1p in yeast and the Hrs and STAM proteins in mammals.

Identifier: GO:0033565
Synonyms: Hrs/STAM complex; Vps27p-Hse1p complex
Parent terms: is a ESCRT complex
Aspect: cellular component
Evidence codes: IBA biological aspect of ancestor; IPI physical interaction

Genes annotated directly (2):
- hgrs-1 (Hepatocyte growth factor-regulated tyrosine kinase substrate): part of, IPI with stam-1 PMID:21193406
- stam-1 (Signal transducing adapter molecule 1): part of, IPI with hgrs-1 PMID:21193406; IBA
